Organism: Homo sapiens
Source: miEAA, miRTarBase mature

microRNAs (10):
- hsa-miR-124-3p
- hsa-miR-2355-5p
- hsa-miR-26b-5p
- hsa-miR-361-3p
- hsa-miR-4726-3p
- hsa-miR-484
- hsa-miR-6802-3p
- hsa-miR-6879-3p
- hsa-miR-6887-3p
- hsa-miR-769-3p

microRNA set: MFSD12
